# regulation of cell-substrate adhesion

Organism: Bos taurus
Source: Gene Ontology annotations
Aspect: biological process
Evidence codes: IBA biological aspect of ancestor; IEA electronic annotation

Any process that modulates the frequency, rate or extent of cell-substrate adhesion. Cell-substrate adhesion is the attachment of a cell to the underlying substrate via adhesion molecules.

Genes annotated directly (2):
- SPOCK2 (SPARC (osteonectin), cwcv and kazal like domains proteoglycan 2): involved in, IBA
- THBS1 (thrombospondin 1): involved in, IEA

Further genes annotated to more specific terms (96):
- RNF7 (ring finger protein 7)
- GREM1 (gremlin 1, DAN family BMP antagonist)
- OLFM4 (olfactomedin 4)
- LDB1 (LIM domain binding 1)
- KANK1 (KN motif and ankyrin repeat domains 1)
- AP1AR (adaptor related protein complex 1 associated regulatory protein)
- SFRP1 (secreted frizzled related protein 1)
- HRG (histidine rich glycoprotein)
- JAK2 (Janus kinase 2)
- COL26A1 (collagen type XXVI alpha 1 chain)
- PLEKHA2 (pleckstrin homology domain containing A2)
- ITGB1BP1 (integrin subunit beta 1 binding protein 1)
- RHOD (ras homolog family member D)
- GDPD2 (glycerophosphodiester phosphodiesterase domain containing 2)
- DUSP3 (dual specificity phosphatase 3)
- SPRY4 (sprouty RTK signaling antagonist 4)
- APOD (apolipoprotein D)
- PLAU (plasminogen activator, urokinase)
- VEGFA (vascular endothelial growth factor A)
- WNT4 (Wnt family member 4)
- ROCK1 (Rho associated coiled-coil containing protein kinase 1)
- DMTN (dematin actin binding protein)
- HOXA7 (homeobox A7)
- TESK1 (testis associated actin remodelling kinase 1)
- AGR2 (anterior gradient 2, protein disulphide isomerase family member)
- ANKRD28 (ankyrin repeat domain 28)
- PTK2B (protein tyrosine kinase 2 beta)
- UTRN (utrophin)
- GCNT2 (glucosaminyl (N-acetyl) transferase 2)
- NEDD9 (neural precursor cell expressed, developmentally down-regulated 9)
- FN1 (fibronectin 1)
- TEK (TEK receptor tyrosine kinase)
- SEMA3E (semaphorin 3E)
- MMP12 (matrix metallopeptidase 12)
- NRP1 (neuropilin 1)
- JAG1 (jagged canonical Notch ligand 1)
- EFNA5 (ephrin A5)
- THY1 (Thy-1 cell surface antigen)
- SPOCK1 (SPARC (osteonectin), cwcv and kazal like domains proteoglycan 1)
- RELL2 (RELT like 2)
- ECM2 (extracellular matrix protein 2)
- MACF1 (microtubule actin crosslinking factor 1)
- CDKN2A (cyclin dependent kinase inhibitor 2A)
- BCL6 (BCL6 transcription repressor)
- UNC13D (unc-13 homolog D)
- TACSTD2 (tumor associated calcium signal transducer 2)
- BST1 (bone marrow stromal cell antigen 1)
- EMP2 (epithelial membrane protein 2)
- S100A10 (S100 calcium binding protein A10)
- OSBPL3 (oxysterol binding protein like 3)
- ABL1 (ABL proto-oncogene 1, non-receptor tyrosine kinase)
- EMILIN1 (elastin microfibril interfacer 1)
- FUT1 (fucosyltransferase 1)
- RAC1 (Rac family small GTPase 1)
- CRKL (CRK like proto-oncogene, adaptor protein)
- PTPRJ (protein tyrosine phosphatase receptor type J)
- KDR (kinase insert domain receptor)
- GPM6B (glycoprotein M6B)
- AJAP1 (adherens junctions associated protein 1)
- VIT (vitrin)
- ALOX15 (arachidonate 15-lipoxygenase)
- EFEMP2 (EGF containing fibulin extracellular matrix protein 2)
- DLC1 (DLC1 Rho GTPase activating protein)
- CDC42 (cell division cycle 42)
- RREB1 (ras responsive element binding protein 1)
- PLET1 (placenta expressed transcript 1)
- PLPP3 (phospholipid phosphatase 3)
- FZD7 (frizzled class receptor 7)
- MYOC (myocilin)
- FERMT1 (FERM domain containing kindlin 1)
- RIN2 (Ras and Rab interactor 2)
- EPHA3 (EPH receptor A3)
- ACTG1 (actin gamma 1)
- RASA1 (RAS p21 protein activator 1)
- ARL2 (ADP ribosylation factor like GTPase 2)
- TBCD (tubulin folding cofactor D)
- APOA1 (apolipoprotein A1)
- C1QBP (complement C1q binding protein)
- PEAK1 (pseudopodium enriched atypical kinase 1)
- GSK3B (glycogen synthase kinase 3 beta)
- WNT1 (Wnt family member 1)
- ILK (integrin linked kinase)
- CIB1 (calcium and integrin binding 1)
- ACVRL1 (activin A receptor like type 1)
- COL16A1 (collagen type XVI alpha 1 chain)
- RHOA (ras homolog family member A)
- SKAP1 (src kinase associated phosphoprotein 1)
- P4HB (prolyl 4-hydroxylase subunit beta)
- JUP (junction plakoglobin)
- MELTF (melanotransferrin)
- FBLN1 (fibulin 1)
- PPM1F (protein phosphatase, Mg2+/Mn2+ dependent 1F)
- NOTCH1 (notch receptor 1)
- PHLDB2 (pleckstrin homology like domain family B member 2)
- DOCK5 (dedicator of cytokinesis 5)
- ADAM15 (ADAM metallopeptidase domain 15)

Identifier: GO:0010810
Parent terms: is a regulation of cell adhesion
Regulates: regulates cell-substrate adhesion
Child terms with annotated genes: regulation of cell-matrix adhesion (62); positive regulation of cell-substrate adhesion (52); negative regulation of cell-substrate adhesion (33); regulation of substrate adhesion-dependent cell spreading (27); regulation of substrate-dependent cell migration, cell attachment to substrate (1)
